# regulation of G0 to G1 transition

Organism: Homo sapiens
Source: Harmonizome dataset GO Biological Process Annotations 2023
Set type: biological process
Association: gene-biological process associations from curated gene annotations
Measurement: association by literature curation

A cell cycle process that modulates the rate or extent of the transition from the G0 quiescent state to the G1 phase. (Gene Ontology, GO_0070316)

Genes (34):
ACTB, ACTL6A, ACTL6B, ARID1A, ARID1B, ARID2, BCL7A, BCL7B, BCL7C, BRD7, CDKN2B, CHEK1, DAB2IP, DPF1, DPF2, DPF3, DUX4L1, FOXO4, HLA-G, PBRM1, PHF10, RHNO1, RRM1, RRM2B, SMARCA2,
SMARCA4, SMARCB1, SMARCC1, SMARCC2, SMARCD1, SMARCD2, SMARCD3, SMARCE1, SOX15

Link: http://amigo.geneontology.org/amigo/term/GO_0070316
